VPS45 (Saccharomyces cerevisiae): relations recorded in curated interaction databases

VPS45 interacts with CCR4 (BioGRID) [PMID 29158339]; DBF4 (IntAct) [PMID 16554755]; MRC1 (IntAct) [PMID 16554755]; NAB2 (BioGRID) [PMID 19840948]; PTH2 (IntAct) [PMID 16554755]; SSA2 (IntAct) [PMID 16429126]; YKT6 (IntAct/BioGRID) [PMID 11805826, 16429126].